Phi-Sa3-3 iModulon
Staphylococcus aureus USA300, iModulonDB, dataset staph_precise165

Regulator: Genomic Island 9
Function: Prophages
Category: regulatory
Overlap with the known regulon: precision 79%, recall 15%
Method: independent component analysis of an RNA expression compendium
Expression variance explained: 0.63%

Member genes:
- USA300HOU_RS04450: hypothetical protein
- USA300HOU_RS10535: hypothetical protein
- USA300HOU_RS10545: hypothetical protein
- USA300HOU_RS10550: hypothetical protein
- USA300HOU_RS10555: chemotaxis inhibitory protein
- USA300HOU_RS15810
- saK (USA300HOU_RS10565): staphylokinase [Carbohydrate transport and metabolism]
- USA300HOU_RS15450: membrane protein
- USA300HOU_RS10835: transcriptional regulator [Transcription]
- USA300HOU_RS10840: ATP-dependent helicase [Replication, recombination and repair]
- USA300HOU_RS10845: hypothetical protein
- USA300HOU_RS10850: hypothetical protein
- USA300HOU_RS10855: toxin MazF [Function unknown]
- xerc2 (USA300HOU_RS10860): site-specific integrase [Replication, recombination and repair]
